PD119759
Homo sapiens, Probes & Drugs

Targets (7):
- CA2 (carbonic anhydrase 2): biochemical pActivity 7.27
- CA12 (carbonic anhydrase 12): biochemical pActivity 6.67
- CA5B (carbonic anhydrase 5B): biochemical pActivity 8.08
- CA7 (carbonic anhydrase 7): biochemical pActivity 8.17
- CA9 (carbonic anhydrase 9): biochemical pActivity 6.87
- CA1 (carbonic anhydrase 1): biochemical pActivity 7.12
- CA5A (carbonic anhydrase 5A): biochemical pActivity 8.07
